regulation of pharyngeal pumping (GO:0043051)
Caenorhabditis elegans, WormEnrichr library GO Biological Process 2018

Set type: genes annotated to a Gene Ontology biological process

Genes (46):
avr-14, avr-15, cca-1, cyp-33E2, daf-1, daf-12, daf-3, daf-7, eat-16, eat-18, eat-2, eat-4, egl-19, egl-21, egl-30, egl-8, flp-16, flp-3, gar-3, goa-1, gon-14, gpb-2, hid-1, hlb-1, itr-1,
kin-18, mlc-2, nfi-1, nhx-2, nlp-1, nlp-14, phb-1, phb-2, rab-3, sam-4, snb-1, snt-1, tph-1, unc-10, unc-104, unc-119, unc-13, unc-17, unc-29, unc-31, unc-7
